TBX19 (T-box transcription factor 19)
Homo sapiens, ChEA3 tissue library, all tissues

Content: genes co-expressed with the factor in samples of this tissue

Co-expressed genes (300):
HSPA8P3, SLC25A39P1, AC069213.4, KRT73, KCNK17, RP13-104F24.3, RP11-696L21.2, CFAP107, RP11-715J22.1, STRCP1, CLEC9A, NECTIN4, PYDC1, RASD2, GAPDHP66, HHIPL1, ROPN1, DNASE1L3, MYO15A, ELL3, PRUNE1P1, KRT18P24, NANOGNBP3, RP1-127B20.4, RP11-1217F2.1,
AF196972.3, RP11-697H10.1, MGAT4C, RP11-63K6.1, GPR34, DSG4, SLC22A16, RNF214, MAGOH2P, RAP1GDS1, RP11-288K12.1, LYSMD1, RP11-356I18.1, CLIC2, RP11-65B7.2, IL34, RPL35AP33, RP11-155G14.1, DPH6, SEPSECS, RP1-217P22.2, TMPRSS13, ADGRE2, SYF2P2, PDE6A,
C6orf15, CNR2, TMEM79, RP11-98D18.7, L3MBTL4, SGF29, RP11-795F19.5, RAB4B, PABPC1P11, SEPTIN14P19, FAM86MP, SUMO1P3, AKAP9, NR2C1, RP11-144C15.2, OR51I1, XCR1, RP11-198M15.1, BMS1P2, LRRD1, RP11-490K7.4, GAPDHP72, P2RX4, XX-CR54.1, XXBAC-BPG181M17.5,
SIGLEC10, CACNB4, SULT1A3, RP11-74C1.2, RBM17P1, RP11-618P13.1, HLA-DPA1, KCNV1, CYP27C1, RGL2, GOLGA8VP, DYRK3, AP006285.1, AP006285.2, AC004893.10, RP11-576C12.1, AC073464.11, RP11-483G21.3, ENPP7P11, YIPF1, CTC-281F24.3, NAPSB, FADS6, RBM44, RPL32P1,
RP11-468E2.4, HNRNPA1P65, HMGN1P37, DENND1B, SCYL3, WDR93, RBM48, DNAJC24, PLEKHG4, BCORP1, RNFT2, HNRNPA1P60, DUX4L37, LRRC37A14P, SMIM31, RP1-309K20.6, ZNF10, AP002962.1, CDKL4, ABCC13, CLEC4M, MKNK1, RFPL4A, ETNK1, VWA7,
DZANK1, PCDHA2, CEACAM19, AGBL4, TANK, ST3GAL6, TMEM35B, APOL5, RP11-455G16.1, TAGLN2P1, RPL29P3, FGD2, CLEC2B, CTAGE4, AC012454.4, RP11-362F19.2, LGALS17A, AC016292.3, PDE4C, CH17-478G19.2, NUDT18, MTND1P10, AC079355.1, TSSK4, SSTR2,
CICP22, GTF2IRD1, OLA1P3, AC005822.1, CTD-2518G19.1, OR10AD1, CT55, RP11-409K15.1, DSPP, AC063976.7, GALR1, RFPL4AL1, RPS10P16, GLIPR1L2, RPL21P135, SKINT1L, RP11-586D19.1, CIRSR, ZNF212, SPDYE9, PARP3, TEKT4P2, CIBAR1P2, DUSP5P1, DUX4L50,
NAGK, RP11-58A17.2, CLLU1, HLA-L, ZNF701, RP11-809N15.3, IAH1, OFD1, VSX1, TCF23, RO60, ZMYM5, WHAMM, KCNJ5, BMS1P1, RP1-76C18.1, OR51K1P, FABP7, SPACA7, BSND, RPL21P75, MAGEA9B, BNIP3P37, C1orf56, MAP10,
AD000671.6, GALK2, RP11-365O16.5, PIGCP1, PTPRVP, BEND7, IFIH1, CDKL5, HLA-DQA2, PPP1R36, RPL29P22, ZC2HC1C, STARD5, MCHR2, CHEK2, GET4, CLECL1, ZNF839, RPS3AP50, CPVL, TRIM7, YWHAQP5, ETV6, RP11-374M1.9, WSB1,
KB-1980E6.2, C19orf73, ZNF341, MCIDAS, SETP2, PRDM5, TPMT, LCTL, EMC9, USP9YP21, MPPE1, CLNK, CALM2P4, RPL7P45, COMMD7, RPL23AP97, AC005176.2, ZNF706, ZNF277, RPL23AP32, SH2D3A, CLDN22, IGFLR1, PPCS, R3HDM2,
ITGA10, SNX29P2, RPL21P103, AF131216.1, RPL21P18, RPL21P111, OR7D2, CAMLG, IRF9, SLC25A12, RP11-386I23.1, RSRP1, GIN1, NUDCD2, AIPL1, FAM153CP, EXOC3L2, OSTF1P1, HRH4, RP4-635E18.9, SOX11, ZNF23, CCT8P1, NSUN7, RP11-551L14.4,
EIF1B, C22orf42, SLC30A2, C2orf76, XPA, LINC02898, SPATA31G1, CCDC126, RP11-142L4.3, KLKP1, EYS, KIF6, USHBP1, PCMTD1, ANKRD30BP3, EEF1E1-BLOC1S5, SLC71A3P, RPL5P7, RP11-612J15.3, ATP5MC1P4, STPG1, ABBA01000934.1, RP11-435F17.3, ADHFE1, TPH2
